GOCC_ENDOPLASMIC_RETICULUM_PROTEIN_CONTAINING_COMPLEX
Mus musculus, MSigDB 2026.2.Mm, GO cellular component

endoplasmic reticulum protein-containing complex

Exact source: GO:0140534

Members (142):
- Afg2b (AFG2 AAA ATPase homolog B)
- Alg13 (asparagine-linked glycosylation 13)
- Alg14 (asparagine-linked glycosylation 14)
- Amfr (autocrine motility factor receptor)
- Arl6ip1 (ADP-ribosylation factor-like 6 interacting protein 1)
- Arxes1 (adipocyte-related X-chromosome expressed sequence 1)
- Arxes2 (adipocyte-related X-chromosome expressed sequence 2)
- B2m (beta-2 microglobulin)
- Calr (calreticulin)
- Caml (calcium modulating ligand)
- Dad1 (defender against cell death 1)
- Ddost (dolichyl-di-phosphooligosaccharide-protein glycotransferase)
- Derl1 (Der1-like domain family, member 1)
- Dnajb11 (DnaJ heat shock protein family (Hsp40) member B11)
- Dnajc10 (DnaJ heat shock protein family (Hsp40) member C10)
- Dpm2 (dolichyl-phosphate mannosyltransferase subunit 2, regulatory)
- Elovl6 (ELOVL fatty acid elongase 6)
- Emc1 (ER membrane protein complex subunit 1)
- Emc10 (ER membrane protein complex subunit 10)
- Emc2 (ER membrane protein complex subunit 2)
- Emc3 (ER membrane protein complex subunit 3)
- Emc4 (ER membrane protein complex subunit 4)
- Emc6 (ER membrane protein complex subunit 6)
- Emc7 (ER membrane protein complex subunit 7)
- Emc8 (ER membrane protein complex subunit 8)
- Emc9 (ER membrane protein complex subunit 9)
- Erlec1 (endoplasmic reticulum lectin 1)
- Ern1 (endoplasmic reticulum to nucleus signalling 1)
- Ern2 (endoplasmic reticulum to nucleus signalling 2)
- Ext1 (exostosin glycosyltransferase 1)
- Ext2 (exostosin glycosyltransferase 2)
- Fabp1 (fatty acid binding protein 1, liver)
- Faf1 (Fas-associated factor 1)
- Faf2 (Fas associated factor family member 2)
- Fam8a1 (family with sequence similarity 8, member A1)
- Fkbp1a (FK506 binding protein 1a)
- Ganab (alpha glucosidase 2 alpha neutral subunit)
- Get1 (guided entry of tail-anchored proteins factor 1)
- Get3 (guided entry of tail-anchored proteins factor 3, ATPase)
- Gpaa1 (GPI anchor attachment protein 1)
- H13 (histocompatibility 13)
- H2-D1 (histocompatibility 2, D region locus 1)
- H2-K1 (histocompatibility 2, K1, K region)
- H2-Q1 (histocompatibility 2, Q region locus 1)
- H2-Q10 (histocompatibility 2, Q region locus 10)
- H2-Q2 (histocompatibility 2, Q region locus 2)
- H2-Q4 (histocompatibility 2, Q region locus 4)
- H2-Q6 (histocompatibility 2, Q region locus 6)
- H2-Q7 (histocompatibility 2, Q region locus 7)
- H2-T23 (histocompatibility 2, T region locus 23)
- Has1 (hyaluronan synthase 1)
- Has2 (hyaluronan synthase 2)
- Has3 (hyaluronan synthase 3)
- Herpud1 (homocysteine-inducible, endoplasmic reticulum stress-inducible, ubiquitin-like domain member 1)
- Hsd17b12 (hydroxysteroid (17-beta) dehydrogenase 12)
- Hsp90b1 (heat shock protein 90, beta (Grp94), member 1)
- Hspa5 (heat shock protein family A (Hsp70) member 5)
- Hyou1 (hypoxia up-regulated 1)
- Insig1 (insulin induced gene 1)
- Insig2 (insulin induced gene 2)
- Krtcap2 (keratinocyte associated protein 2)
- Magt1 (magnesium transporter 1)
- Map3k5 (mitogen-activated protein kinase kinase kinase 5)
- Mlec (malectin)
- Mmgt1 (membrane magnesium transporter 1)
- Mmgt2 (membrane magnesium transporter 2)
- Mzb1 (marginal zone B and B1 cell-specific protein 1)
- Nbas (neuroblastoma amplified sequence)
- Nploc4 (NPL4 homolog, ubiquitin recognition factor)
- Os9 (amplified in osteosarcoma)
- Ost4 (oligosaccharyltransferase complex subunit 4 (non-catalytic))
- Ostc (oligosaccharyltransferase complex subunit (non-catalytic))
- P4ha1 (procollagen-proline, 2-oxoglutarate 4-dioxygenase (proline 4-hydroxylase), alpha 1 polypeptide)
- P4ha2 (procollagen-proline, 2-oxoglutarate 4-dioxygenase (proline 4-hydroxylase), alpha II polypeptide)
- P4ha3 (procollagen-proline, 2-oxoglutarate 4-dioxygenase (proline 4-hydroxylase), alpha polypeptide III)
- P4hb (prolyl 4-hydroxylase, beta polypeptide)
- Pdia3 (protein disulfide isomerase associated 3)
- Pdia4 (protein disulfide isomerase associated 4)
- Pdia6 (protein disulfide isomerase associated 6)
- Piga (phosphatidylinositol glycan anchor biosynthesis, class A)
- Pigc (phosphatidylinositol glycan anchor biosynthesis, class C)
- Pigh (phosphatidylinositol glycan anchor biosynthesis, class H)
- Pigk (phosphatidylinositol glycan anchor biosynthesis, class K)
- Pigm (phosphatidylinositol glycan anchor biosynthesis, class M)
- Pigp (phosphatidylinositol glycan anchor biosynthesis, class P)
- Pigq (phosphatidylinositol glycan anchor biosynthesis, class Q)
- Pigs (phosphatidylinositol glycan anchor biosynthesis, class S)
- Pigt (phosphatidylinositol glycan anchor biosynthesis, class T)
- Pigu (phosphatidylinositol glycan anchor biosynthesis, class U)
- Pigx (phosphatidylinositol glycan anchor biosynthesis, class X)
- Pigyl (phosphatidylinositol glycan anchor biosynthesis, class Y-like)
- Pln (phospholamban)
- Pomt1 (protein-O-mannosyltransferase 1)
- Pomt2 (protein-O-mannosyltransferase 2)
- Ppib (peptidylprolyl isomerase B)
- Prkcsh (protein kinase C substrate 80K-H)
- Pyurf (Pigy upstream reading frame)
- Rint1 (RAD50 interactor 1)
- Rnf125 (ring finger protein 125)
- Rnf139 (ring finger protein 139)
- Rp9 (retinitis pigmentosa 9 (human))
- Rpn1 (ribophorin I)
- Rpn2 (ribophorin II)
- Ryr1 (ryanodine receptor 1, skeletal muscle)
- Ryr2 (ryanodine receptor 2, cardiac)
- Sdf2l1 (stromal cell-derived factor 2-like 1)
- Sec11a (SEC11 homolog A, signal peptidase complex subunit)
- Sec11c (SEC11 homolog C, signal peptidase complex subunit)
- Sec61a1 (SEC61 translocon subunit alpha 1)
- Sec61a2 (SEC61 translocon subunit alpha 2)
- Sec61b (SEC61 translocon subunit beta)
- Sec61g (SEC61 translocon subunit gamma)
- Sec63 (SEC63 homolog, protein translocation regulator)
- Sel1l (sel-1 suppressor of lin-12-like (C. elegans))
- Selenos (selenoprotein S)
- Spcs1 (signal peptidase complex subunit 1 homolog (S. cerevisiae))
- Spcs2 (signal peptidase complex subunit 2 homolog (S. cerevisiae))
- Spcs3 (signal peptidase complex subunit 3 homolog (S. cerevisiae))
- Srebf2 (sterol regulatory element binding factor 2)
- Srpra (signal recognition particle receptor alpha)
- Srprb (signal recognition particle receptor, B subunit)
- Ssr4 (signal sequence receptor, delta)
- Stt3a (STT3, subunit of the oligosaccharyltransferase complex, homolog A (S. cerevisiae))
- Stt3b (STT3, subunit of the oligosaccharyltransferase complex, homolog B (S. cerevisiae))
- Syvn1 (synovial apoptosis inhibitor 1, synoviolin)
- Tap1 (transporter 1, ATP-binding cassette, sub-family B (MDR/TAP))
- Tap2 (transporter 2, ATP-binding cassette, sub-family B (MDR/TAP))
- Tapbp (TAP binding protein)
- Tapbpl (TAP binding protein-like)
- Tmem258 (transmembrane protein 258)
- Traf2 (TNF receptor-associated factor 2)
- Trex1 (three prime repair exonuclease 1)
- Tusc3 (tumor suppressor candidate 3)
- Ube2j1 (ubiquitin-conjugating enzyme E2J 1)
- Ubxn1 (UBX domain protein 1)
- Ubxn7 (UBX domain protein 7)
- Ufd1 (ubiquitin recognition factor in ER-associated degradation 1)
- Ugt1a1 (UDP glucuronosyltransferase 1 family, polypeptide A1)
- Ugt3a1 (UDP glycosyltransferases 3 family, polypeptide A1)
- Ugt3a2 (UDP glycosyltransferases 3 family, polypeptide A2)
- Vcp (valosin containing protein)
- Zw10 (zw10 kinetochore protein)
